Set: centrosome localization (GO:0051642)
Species: Drosophila melanogaster
Database: FlyEnrichr library GO Biological Process GeneRIF Predicted zscore
Set type: genes predicted for the term from their co-expression with genes already linked to it

Genes (15):
- nito (spenito)
- dup (double parked)
- FLASH (FLICE-associated huge protein)
- Incenp (Inner centromere protein)
- ADD1 (ADD domain-containing protein 1)
- Klp67A (Kinesin-like protein at 67A)
- CoRest (CoRest)
- CycD (Cyclin D)
- feo (fascetto)
- asl (asterless)
- BubR1 (Bub1-related kinase)
- Marcal1 (Marcal1)
- snama (something that sticks like glue)
- rig (rigor mortis)
- sub (subito)
